Organism: Mus musculus
Source: UniBind robust binding sites (part 6 of 6)
Method: ChIP-seq peaks with a well-placed motif match, within 1000 bases of a transcription start site; from most of the collection's experiments

Genes with a site, most supported first, continued:
Spin4, Eda2r, Pja1, Pdzd11, Kif4, Dlg3, Snx12, Nono, Ogt, Rtl5, Phka1, Magee1, Cox7b, Atp7a, Taf9b, Cstf2, Trmt2b, Taf7l, Gprasp1, Armcx5, BC065397, Rnf128, ENSMUSG00000086441, Mir3475, Pak3,
Lrch2, Tro, Maged2, Gm15138, Phf8, Huwe1, Iqsec2, Ubqln2, Gm15156, ENSMUSG00000055109, Mbtps2, Rps6ka3, Eif1ax, Cdkl5, Gm15201, Gm15227, Msl3

Transcription factor: Klf5 (Kruppel-like transcription factor 5)
